Structure: lens (part 1 of 2)
Species: Danio rerio
Database: Alliance of Genome Resources curated wild-type expression
Description: Portion of tissue that is a transparent, biconvex structure located in the eye through which light is focused.
Identifier: ZFA:0000035
Synonyms: lenses
Parent terms: is a anatomical entity; is a portion of tissue; part of anterior segment eye
Child terms with annotated genes: lens epithelium (45); lens capsule (3); lens fiber cell (13)
Aspect: zebrafish anatomy

Genes expressed here (551):
- elovl4b: (Pharyngula:Prim-15, RNA in situ); (Pharyngula:Prim-25, RNA in situ)
- hax1: (Pharyngula:Prim-25, RNA in situ); (Pharyngula:High-pec, RNA in situ); 2 more
- hhip: (Larval:Protruding-mouth, RNA in situ) PMID:19540935
- actb1: (Adult, mass spec) PMID:19936306; (Adult, cDNA clone) PMID:16379021; 3 more
- tsc22d1: (Pharyngula:Prim-15, RNA in situ); (Pharyngula:High-pec, RNA in situ); 2 more
- pdap1b: (Pharyngula:Prim-25, RNA in situ); (Pharyngula:Prim-15, RNA in situ)
- brap: (Pharyngula:Prim-15, RNA in situ); (Hatching:Long-pec, RNA in situ); 2 more
- celf1: (Larval:Protruding-mouth, RNA in situ) PMID:29565969; (Pharyngula:Prim-25, RNA in situ); 5 more
- mbnl2: (Hatching:Long-pec, RNA in situ) PMID:21303839
- ezrb (ezrin b): (Pharyngula:Prim-25, RNA in situ); (Hatching:Long-pec, RNA in situ) PMID:38563525; 1 more
- grifin: (Pharyngula:Prim-25, RNA in situ); (Hatching:Long-pec, immunohistochemistry) PMID:18448074; 10 more
- cars1: (Pharyngula:Prim-25, RNA in situ); (Hatching:Long-pec, RNA in situ) PMID:34872004; 1 more
- ghra: (Pharyngula:Prim-15, RNA in situ) PMID:20230916; (Hatching:Long-pec, RNA in situ) PMID:20230916
- myca: (Pharyngula:High-pec, RNA in situ) PMID:17471504; (Hatching:Pec-fin, RNA in situ) PMID:17471504
- cryabb: (Adult, mass spec) PMID:18449354; (Adult, mass spec) PMID:19936306; 10 more
- fam13a: (Pharyngula:Prim-25, RNA in situ); (Pharyngula:Prim-15, RNA in situ)
- actb2: (Adult, cDNA clone) PMID:16379021
- crygm2d6: (Juvenile:Days 45-89, mass spec) PMID:19936306; (Larval:Days 21-29, mass spec) PMID:19936306
- dkk1b: (Hatching:Long-pec, RNA in situ) PMID:21889616; (Pharyngula:Prim-15, RNA in situ) PMID:25038040
- sparcl1: (Adult, cDNA clone) PMID:16379021
- eif5: (Adult, cDNA clone) PMID:16379021
- daw1: (Pharyngula:Prim-25, RNA in situ); (Pharyngula:High-pec, RNA in situ); 2 more
- glceb: (Hatching:Long-pec, RNA in situ) PMID:17195182; (Pharyngula:Prim-25, RNA in situ) PMID:17195182
- usp9: (Hatching:Long-pec, RNA in situ) PMID:18041927
- nars1: (Hatching:Long-pec, RNA in situ) PMID:34872004
- gss: (Pharyngula:Prim-25, RNA in situ); (Pharyngula:High-pec, RNA in situ); 2 more
- hopx: (Pharyngula:High-pec, RNA in situ); (Pharyngula:Prim-25, RNA in situ); 2 more
- prom1a: (Pharyngula:Prim-25, RNA in situ) PMID:20503380; (Hatching:Long-pec, RNA in situ) PMID:20503380
- rab2a: (Hatching:Long-pec, RNA in situ); (Pharyngula:High-pec, RNA in situ)
- rorab: (Hatching:Long-pec, RNA in situ) PMID:17374568; (Larval:Protruding-mouth, RNA in situ) PMID:17374568
- lingo1a: (Pharyngula:Prim-25, RNA in situ); (Pharyngula:Prim-15, RNA in situ)
- si:dkey-222f8.3: (Pharyngula:Prim-25, RNA in situ); (Pharyngula:Prim-15, RNA in situ)
- dnase1l1l: (Pharyngula:Prim-25, RNA in situ) PMID:25127661; (Pharyngula:Prim-25, RNA in situ); 10 more
- slc2a10: (Hatching:Long-pec, RNA in situ) PMID:21553381
- mgme1: (Pharyngula:Prim-15, RNA in situ); (Pharyngula:Prim-25, RNA in situ)
- pkma: (Pharyngula:Prim-15, RNA in situ); (Pharyngula:Prim-25, RNA in situ)
- trim71: (Pharyngula:Prim-15, RNA in situ); (Pharyngula:Prim-25, RNA in situ)
- sema6cb: (Hatching:Long-pec, RNA in situ) PMID:21094219; (Pharyngula:Prim-25, RNA in situ) PMID:21094219; 1 more
- tcf12: (Larval:Protruding-mouth, RNA in situ) PMID:31188878
- lipca: (Larval:Protruding-mouth, RNA in situ) PMID:24905963; (Larval:Day 4, RNA in situ) PMID:24905963; 1 more
- zgc:92594 (zgc:92594): (Hatching:Long-pec, RNA in situ); (Pharyngula:Prim-25, RNA in situ); 2 more
- fanci: (Larval:Protruding-mouth, RNA in situ) PMID:19101574
- eif3jb (eukaryotic translation initiation factor 3, subunit Jb): (Pharyngula:High-pec, RNA in situ); (Pharyngula:Prim-25, RNA in situ); 2 more
- cox17: (Pharyngula:High-pec, RNA in situ); (Pharyngula:Prim-15, RNA in situ); 2 more
- crygm2f: (Juvenile:Days 45-89, mass spec) PMID:19936306; (Larval:Days 21-29, mass spec) PMID:19936306; 1 more
- cndp2: (Larval:Day 5, RNA in situ); (Hatching:Long-pec, RNA in situ); 3 more
- fgfr1a: (Pharyngula:Prim-25, RNA in situ) PMID:23850987
- pabpc4: (Hatching:Long-pec, RNA in situ); (Pharyngula:Prim-25, RNA in situ); 2 more
- plaa: (Pharyngula:Prim-15, RNA in situ); (Pharyngula:Prim-25, RNA in situ)
- pdcd4b: (Pharyngula:High-pec, RNA in situ); (Pharyngula:Prim-15, RNA in situ); 2 more
- polr1d: (Hatching:Long-pec, RNA in situ) PMID:27448281
- crygm2d12: (Larval:Days 21-29, mass spec) PMID:19936306; (Adult, mass spec) PMID:19936306; 2 more
- crygm4: (Adult, mass spec) PMID:19936306; (Adult, mass spec) PMID:18449354; 3 more
- hspb8: (Pharyngula:High-pec, RNA in situ) PMID:18161059; (Pharyngula:Prim-15, RNA in situ) PMID:18161059; 2 more
- polr1c (RNA polymerase I and III subunit C): (Hatching:Long-pec, RNA in situ) PMID:27448281
- clec19a: (Pharyngula:Prim-15, RNA in situ); (Hatching:Long-pec, RNA in situ); 2 more
- plxna1b: (Pharyngula:Prim-25, RNA in situ) PMID:29107805
- crygm3: (Juvenile:Days 45-89, mass spec) PMID:19936306; (Larval:Days 21-29, mass spec) PMID:19936306; 3 more
- msmo1: (Pharyngula:Prim-25, RNA in situ) PMID:15827125
- si:ch211-152c2.3: (Pharyngula:Prim-25, RNA in situ); (Pharyngula:High-pec, RNA in situ); 2 more
- clic5b: (Hatching:Long-pec, RNA in situ) PMID:37848494
- tecrb: (Pharyngula:Prim-25, RNA in situ); (Pharyngula:Prim-15, RNA in situ)
- hes1: (Larval:Day 4, RNA in situ) PMID:15680358; (Hatching:Pec-fin, RNA in situ) PMID:15680358
- fancf: (Larval:Protruding-mouth, RNA in situ) PMID:19101574; (Hatching:Long-pec, RNA in situ) PMID:19101574
- tnfrsfa: (Hatching:Long-pec, RNA in situ) PMID:16888647
- traf4a: (Pharyngula:High-pec, RNA in situ) PMID:15749085; (Pharyngula:Prim-15, RNA in situ) PMID:15749085; 1 more
- mrps17: (Pharyngula:High-pec, RNA in situ); (Hatching:Long-pec, RNA in situ); 2 more
- kars1: (Pharyngula:Prim-25, RNA in situ); (Pharyngula:Prim-15, RNA in situ)
- gadd45aa: (Pharyngula:Prim-15, RNA in situ); (Pharyngula:Prim-25, RNA in situ)
- mab21l2: (Hatching:Long-pec, RNA in situ) PMID:39455595; (Hatching:Long-pec, RNA in situ) PMID:36576422
- dhcr24: (Pharyngula:Prim-15, RNA in situ); (Pharyngula:Prim-25, RNA in situ)
- col6a4b: (Hatching:Long-pec, RNA in situ) PMID:26362255
- crygn2: (Larval:Days 21-29, mass spec) PMID:19936306; (Pharyngula:Prim-25, RNA in situ); 7 more
- cdkn1bb (cyclin dependent kinase inhibitor 1Bb): (Pharyngula:Prim-25, RNA in situ); (Pharyngula:Prim-15, RNA in situ)
- fgfrl1b: (Pharyngula:Prim-15, RNA in situ); (Pharyngula:Prim-25, RNA in situ)
- fat1a: (Pharyngula:High-pec, RNA in situ) PMID:15749076; (Hatching:Long-pec, RNA in situ) PMID:15749076
- naa80: (Hatching:Long-pec, RNA in situ) PMID:39384430
- foxe3: (Hatching:Long-pec, RNA in situ) PMID:34268314; (Larval:Day 5, immunohistochemistry) PMID:16963235; 9 more
- foxd7: (Larval:Day 4, RNA in situ) PMID:31917260; (Larval:Protruding-mouth, RNA in situ) PMID:31917260; 1 more
- skia: (Pharyngula:Prim-15, RNA in situ); (Pharyngula:Prim-25, RNA in situ); 2 more
- ell2: (Pharyngula:Prim-15, RNA in situ); (Pharyngula:Prim-25, RNA in situ)
- ghrb: (Hatching:Long-pec, RNA in situ) PMID:20230916; (Pharyngula:Prim-15, RNA in situ) PMID:20230916
- dnaja (DnaJ heat shock protein family (Hsp40) member A): (Pharyngula:High-pec, RNA in situ); (Hatching:Long-pec, RNA in situ); 2 more
- pcbd1: (Pharyngula:Prim-25, RNA in situ); (Hatching:Long-pec, RNA in situ); 2 more
- cryaba: (Adult, cDNA clone) PMID:16379021; (Adult, immunohistochemistry) PMID:18406404; 12 more
- hspa4l: (Pharyngula:Prim-25, RNA in situ)
- ofcc1: (Hatching:Long-pec, RNA in situ) PMID:25963169
- npr1a: (Larval:Protruding-mouth, RNA in situ) PMID:30018004
- mt2: (Larval:Days 7-13, RNA in situ) PMID:15276328
- egfra: (Larval:Days 14-20, RT-PCR) PMID:18508863
- chuk: (Hatching:Pec-fin, RNA in situ) PMID:16051172; (Hatching:Long-pec, RNA in situ) PMID:16051172
- pomt1: (Pharyngula:Prim-15, RNA in situ) PMID:18632251
- kyat3.2: (Pharyngula:Prim-15, RNA in situ); (Pharyngula:Prim-25, RNA in situ)
- amy2al1: (Pharyngula:High-pec, RNA in situ); (Hatching:Long-pec, RNA in situ)
- pdlim5a (PDZ and LIM domain 5a): (Larval:Day 4, RNA in situ) PMID:17937393
- rab27a: (Hatching:Long-pec, RNA in situ) PMID:26420894
- fancg: (Larval:Protruding-mouth, RNA in situ) PMID:19101574
- fbp1a: (Pharyngula:Prim-25, RNA in situ); (Pharyngula:Prim-15, RNA in situ); 2 more
- crygm2d10: (Adult, mass spec) PMID:19936306; (Pharyngula:Prim-15, RNA in situ) PMID:29636379; 3 more
- cart3: (Larval:Protruding-mouth, RNA in situ) PMID:22700585
- lctla: (Adult, cDNA clone) PMID:16379021
- nap1l1: (Hatching:Long-pec, RNA in situ); (Hatching:Long-pec, RNA in situ) PMID:31669493; 5 more
- cryba1l1: (Larval:Day 4, mass spec) PMID:19936306; (Larval:Days 21-29, mass spec) PMID:19936306; 3 more
- im:7146467: (Pharyngula:Prim-25, RNA in situ); (Pharyngula:Prim-15, RNA in situ)
- mknk2a: (Pharyngula:Prim-15, RNA in situ); (Pharyngula:High-pec, RNA in situ); 2 more
- fmnl3: (Hatching:Long-pec, RNA in situ) PMID:23072729
- farsb: (Pharyngula:Prim-25, RNA in situ); (Pharyngula:Prim-15, RNA in situ)
- suclg2: (Pharyngula:Prim-25, RNA in situ); (Pharyngula:Prim-15, RNA in situ)
- im:7136258 (im:7136258): (Pharyngula:Prim-15, RNA in situ); (Pharyngula:Prim-25, RNA in situ)
- arhgap39: (Pharyngula:Prim-15, RNA in situ); (Pharyngula:Prim-25, RNA in situ)
- tktb: (Larval:Days 21-29, mass spec) PMID:19936306; (Adult, mass spec) PMID:19936306; 1 more
- mob1bb: (Pharyngula:Prim-15, RNA in situ); (Pharyngula:Prim-25, RNA in situ)
- epha7: (Pharyngula:Prim-25, RNA in situ) PMID:8806819
- tob1a: (Pharyngula:Prim-25, RNA in situ); (Pharyngula:Prim-15, RNA in situ)
- large2 (LARGE xylosyl- and glucuronyltransferase 2): (Pharyngula:Prim-15, RNA in situ) PMID:18632251
- mdka: (Adult, cDNA clone) PMID:16379021
- slit3: (Hatching:Long-pec, RNA in situ) PMID:11161558
- tfe3b (transcription factor binding to IGHM enhancer 3b): (Pharyngula:Prim-25, RNA in situ) PMID:21932325
- cryaa: (Hatching:Long-pec, immunohistochemistry) PMID:18406404; (Juvenile:Days 30-44, RT-PCR) PMID:38705506; 26 more
- vcla: (Pharyngula:Prim-25, RNA in situ); (Pharyngula:Prim-15, RNA in situ)
- anxa11b: (Pharyngula:Prim-25, RNA in situ); (Pharyngula:Prim-15, RNA in situ)
- gbx2: (Hatching:Long-pec, RNA in situ)
- eef2b: (Pharyngula:Prim-15, RNA in situ) PMID:16525935; (Pharyngula:Prim-15, RNA in situ) PMID:18300156; 4 more
- rtknb: (Hatching:Long-pec, RNA in situ); (Pharyngula:Prim-15, RNA in situ); 2 more
- prox2: (Larval:Protruding-mouth, RNA in situ) PMID:19035352; (Hatching:Long-pec, RNA in situ) PMID:19035352; 1 more
- ypel1: (Pharyngula:Prim-15, RNA in situ); (Pharyngula:Prim-25, RNA in situ)
- pnp6: (Pharyngula:Prim-25, RNA in situ); (Pharyngula:Prim-15, RNA in situ)
- inpp5kb (inositol polyphosphate-5-phosphatase Kb): (Larval:Day 5, RNA in situ) PMID:37184573
- crybb3: (Adult, cDNA clone) PMID:16379021; (Juvenile:Days 30-44, mass spec) PMID:19936306; 2 more
- meig1: (Hatching:Long-pec, RNA in situ); (Pharyngula:Prim-15, RNA in situ); 2 more
- hmgn3: (Pharyngula:Prim-25, RNA in situ); (Hatching:Long-pec, RNA in situ); 2 more
- wfs1b: (Hatching:Long-pec, RNA in situ) PMID:35325133
- igf1: (Hatching:Long-pec, RNA in situ) PMID:24929032
- rps2: (Adult, cDNA clone) PMID:16379021
- cenpm: (Adult, mass spec) PMID:18449354
- vars1: (Larval:Day 4, RNA in situ) PMID:30755616
- eef1a1l1: (Larval:Day 4, mass spec) PMID:19936306; (Adult, mass spec) PMID:19936306; 3 more
- crygs1: (Adult, cDNA clone) PMID:16379021; (Juvenile:Days 45-89, mass spec) PMID:19936306; 2 more
- cbsb: (Pharyngula:High-pec, RNA in situ); (Pharyngula:Prim-15, RNA in situ); 2 more
- vdac2: (Pharyngula:Prim-25, RNA in situ); (Hatching:Long-pec, RNA in situ)
- foxi1 (forkhead box i1): (Hatching:Long-pec, RNA in situ) PMID:23737474
- gstt1a: (Hatching:Long-pec, RNA in situ); (Pharyngula:High-pec, RNA in situ)
- qkia: (Pharyngula:Prim-25, RNA in situ); (Pharyngula:Prim-15, RNA in situ)
- fancb (FA complementation group B): (Larval:Protruding-mouth, RNA in situ) PMID:19101574
- fgfr1b (fibroblast growth factor receptor 1b): (Hatching:Long-pec, RNA in situ) PMID:23850987; (Hatching:Pec-fin, RNA in situ) PMID:23850987; 1 more
- piwil1: (Pharyngula:Prim-25, RNA in situ) PMID:14516689
- eif4a1b (eukaryotic translation initiation factor 4A1B): (Hatching:Long-pec, RNA in situ); (Pharyngula:Prim-25, RNA in situ)
- pah: (Pharyngula:High-pec, RNA in situ); (Hatching:Long-pec, RNA in situ)
- clptm1: (Pharyngula:Prim-25, RNA in situ); (Pharyngula:Prim-15, RNA in situ)
- crygm2d15: (Adult, mass spec) PMID:19936306; (Juvenile:Days 45-89, mass spec) PMID:19936306; 2 more
- wu:fb39a06: (Hatching:Long-pec, RNA in situ)
- hspg2: (Hatching:Pec-fin, RNA in situ) PMID:31034836; (Hatching:Long-pec, RNA in situ) PMID:31034836
- inpp5ka: (Larval:Day 5, RNA in situ) PMID:37184573
- crygs2: (Adult, mass spec) PMID:18449354; (Adult, mass spec) PMID:19936306; 1 more
- ctsf: (Pharyngula:Prim-25, RNA in situ); (Pharyngula:Prim-15, RNA in situ); 2 more
- cryba1b: (Pharyngula:Prim-15, RNA in situ) PMID:32170011; (Pharyngula:Prim-15, RNA in situ); 17 more
- zgc:109889: (Pharyngula:Prim-15, RNA in situ); (Pharyngula:High-pec, RNA in situ); 2 more
- atp1a1a.5: (Pharyngula:High-pec, RNA in situ); (Hatching:Long-pec, RNA in situ); 2 more
- bmp2a: (Larval:Days 7-13, RNA in situ) PMID:15567728
- atp2b1a: (Pharyngula:Prim-25, RNA in situ); (Pharyngula:Prim-15, RNA in situ)
- b3glcta: (Hatching:Long-pec, RNA in situ) PMID:28926587; (Hatching:Long-pec, RT-PCR) PMID:28926587
- tgfb2: (Hatching:Long-pec, RNA in situ) PMID:32555736; (Pharyngula:Prim-25, RNA in situ) PMID:32555736
- gapdhs: (Larval:Days 21-29, mass spec) PMID:19936306; (Adult, mass spec) PMID:19936306; 1 more
- slc40a1: (Pharyngula:Prim-15, RNA in situ); (Pharyngula:Prim-25, RNA in situ)
- lim2.1: (Pharyngula:High-pec, RNA in situ); (Pharyngula:Prim-15, RNA in situ); 2 more
- lim2.4: (Pharyngula:Prim-15, RNA in situ) PMID:29636379; (Pharyngula:Prim-15, RNA in situ); 4 more
- gja1b: (Larval:Day 5, RNA in situ); (Pharyngula:Prim-25, RNA in situ) PMID:15895415; 4 more
- pum3: (Pharyngula:Prim-15, RNA in situ); (Pharyngula:Prim-25, RNA in situ)
- fmnl1b: (Hatching:Long-pec, RNA in situ) PMID:23072729
- preb: (Pharyngula:High-pec, RNA in situ); (Hatching:Long-pec, RNA in situ); 2 more
- aldoaa: (Pharyngula:Prim-25, RNA in situ); (Pharyngula:Prim-15, RNA in situ)
- etv4: (Pharyngula:High-pec, RNA in situ); (Hatching:Long-pec, RNA in situ); 3 more
- polr1a (RNA polymerase I subunit A): (Pharyngula:Prim-25, RNA in situ) PMID:25913037; (Hatching:Long-pec, RNA in situ) PMID:25913037; 1 more
- wnt11 (wingless-type MMTV integration site family, member 11): (Pharyngula:Prim-15, RNA in situ) PMID:31488837; (Pharyngula:Prim-15, RNA in situ); 1 more
- cryba4: (Larval:Day 5, RNA in situ); (Adult, cDNA clone) PMID:16379021; 9 more
- ttll4: (Pharyngula:High-pec, RNA in situ); (Pharyngula:Prim-25, RNA in situ); 2 more
- otulina: (Pharyngula:Prim-15, RNA in situ); (Pharyngula:High-pec, RNA in situ); 2 more
- crygm2d2: (Larval:Days 21-29, mass spec) PMID:19936306; (Adult, mass spec) PMID:18449354; 1 more
- nr2f1a (nuclear receptor subfamily 2, group F, member 1a): (Hatching:Long-pec, RNA in situ) PMID:22836912
- aldh18a1: (Pharyngula:High-pec, RNA in situ); (Larval:Protruding-mouth, RNA in situ); 4 more
- eif4g1b: (Pharyngula:Prim-25, RNA in situ); (Hatching:Long-pec, RNA in situ)
- nt5c2l1: (Pharyngula:High-pec, RNA in situ); (Hatching:Long-pec, RNA in situ)
- ggctb: (Pharyngula:Prim-15, RNA in situ); (Pharyngula:Prim-25, RNA in situ)
- tdh (L-threonine dehydrogenase): (Pharyngula:Prim-25, RNA in situ); (Pharyngula:Prim-15, RNA in situ)
- fancl: (Larval:Protruding-mouth, RNA in situ) PMID:19101574
- rnpc3 (RNA-binding region (RNP1, RRM) containing 3): (Hatching:Long-pec, RNA in situ) PMID:24516132; (Larval:Protruding-mouth, RNA in situ) PMID:24516132
- casp7: (Larval:Protruding-mouth, RNA in situ) PMID:29791492; (Larval:Day 4, RNA in situ) PMID:29791492; 1 more
- jupa: (Pharyngula:Prim-15, RNA in situ); (Pharyngula:Prim-25, RNA in situ)
- pawr: (Pharyngula:Prim-25, RNA in situ); (Pharyngula:Prim-15, RNA in situ)
- acot11a: (Pharyngula:Prim-25, RNA in situ); (Pharyngula:Prim-15, RNA in situ)
- cryba2b: (Adult, cDNA clone) PMID:16379021; (Juvenile:Days 30-44, mass spec) PMID:19936306; 22 more
- dkk3a: (Pharyngula:Prim-25, RNA in situ) PMID:21889616
- crygm1: (Juvenile:Days 45-89, mass spec) PMID:19936306; (Larval:Days 21-29, mass spec) PMID:19936306; 1 more
- spon1b: (Pharyngula:Prim-15, RNA in situ); (Pharyngula:Prim-25, RNA in situ); 2 more
- hsp70l (heat shock cognate 70-kd protein, like): (Pharyngula:Prim-15, RNA in situ) PMID:32170011; (Larval:Protruding-mouth, RNA in situ)
- gadd45ab: (Pharyngula:Prim-25, RNA in situ); (Pharyngula:Prim-15, RNA in situ)
- lgmn: (Pharyngula:Prim-25, RNA in situ); (Pharyngula:High-pec, RNA in situ); 2 more
- bcl6aa (BCL6 transcription repressor aa): (Pharyngula:Prim-25, RNA in situ); (Pharyngula:Prim-15, RNA in situ)
- sema6d: (Hatching:Long-pec, RNA in situ) PMID:22330030; (Hatching:Long-pec, RNA in situ); 3 more
- lamb1a (laminin subunit beta 1a): (Hatching:Long-pec, RNA in situ) PMID:17525174
- bmp5: (Pharyngula:Prim-15, RNA in situ); (Hatching:Long-pec, RNA in situ) PMID:27790787; 2 more
- scinla: (Larval:Days 21-29, mass spec) PMID:19936306; (Pharyngula:Prim-15, RNA in situ); 9 more
- bokb: (Pharyngula:Prim-15, RNA in situ); (Pharyngula:Prim-25, RNA in situ)
- crygm2d9: (Larval:Day 4, mass spec) PMID:19936306; (Juvenile:Days 45-89, mass spec) PMID:19936306
- alcama: (Hatching:Long-pec, RNA in situ) PMID:16750657
- rchy1: (Pharyngula:Prim-25, RNA in situ); (Pharyngula:Prim-15, RNA in situ)
- st8sia3: (Larval:Protruding-mouth, RNA in situ) PMID:18265011
- cryba2a: (Adult, cDNA clone) PMID:16379021; (Juvenile:Days 30-44, mass spec) PMID:19936306; 4 more
- evla: (Pharyngula:Prim-15, RNA in situ); (Pharyngula:Prim-25, RNA in situ)
- ccng1: (Pharyngula:Prim-25, RNA in situ); (Pharyngula:Prim-15, RNA in situ); 2 more
- pxylp1: (Pharyngula:Prim-25, RNA in situ); (Hatching:Long-pec, RNA in situ); 2 more
- spry4: (Pharyngula:Prim-15, RNA in situ); (Pharyngula:Prim-25, RNA in situ)
- prickle1a: (Hatching:Long-pec, RNA in situ); (Pharyngula:Prim-15, RNA in situ); 3 more
- dag1: (Pharyngula:Prim-15, RNA in situ) PMID:18632251; (Pharyngula:Prim-15, immunohistochemistry) PMID:18632251
- rab3ip (RAB3A interacting protein (rabin3)): (Pharyngula:Prim-25, RNA in situ); (Pharyngula:Prim-15, RNA in situ)
- l1cama: (Pharyngula:High-pec, RNA in situ); (Hatching:Long-pec, RNA in situ); 2 more
- lama5 (laminin subunit alpha 5): (Pharyngula:Prim-15, RNA in situ); (Pharyngula:High-pec, RNA in situ); 4 more
- il15: (Adult, RT-PCR) PMID:34339841
- rnpep: (Pharyngula:Prim-15, RNA in situ); (Pharyngula:High-pec, RNA in situ); 2 more
- crybb2: (Adult, cDNA clone) PMID:16379021; (Larval:Days 21-29, mass spec) PMID:19936306; 2 more
- sb:cb62: (Pharyngula:High-pec, RNA in situ); (Pharyngula:Prim-25, RNA in situ); 2 more
- kcng4b: (Hatching:Long-pec, RNA in situ) PMID:27729411
- fancc: (Larval:Protruding-mouth, RNA in situ) PMID:19101574
- hdlbpa (high density lipoprotein binding protein a): (Pharyngula:Prim-25, RNA in situ); (Pharyngula:Prim-15, RNA in situ)
- zgc:112285: (Adult, cDNA clone) PMID:16379021
- lgsn: (Juvenile:Days 30-44, mass spec) PMID:19936306; (Pharyngula:High-pec, immunohistochemistry) PMID:18406404; 11 more
- mibp2 (muscle-specific beta 1 integrin binding protein 2): (Adult, cDNA clone) PMID:16379021
- ccdc80: (Pharyngula:Prim-25, RNA in situ); (Pharyngula:Prim-15, RNA in situ); 2 more
- cited2: (Pharyngula:Prim-25, RNA in situ); (Hatching:Long-pec, RNA in situ); 2 more
- coxfa4b: (Hatching:Long-pec, RNA in situ); (Pharyngula:High-pec, RNA in situ)
- lamc1: (Hatching:Long-pec, RNA in situ) PMID:17525174
- mir214a: (Larval:Days 14-20, RNA in situ) PMID:29487295; (Larval:Days 7-13, RNA in situ) PMID:29487295
- nav3: (Pharyngula:Prim-25, RNA in situ); (Pharyngula:Prim-15, RNA in situ)
- h2ax: (Hatching:Long-pec, immunohistochemistry) PMID:22587838
- zdhhc8b: (Pharyngula:Prim-15, RNA in situ); (Pharyngula:Prim-25, RNA in situ)
- ddt: (Pharyngula:Prim-25, RNA in situ) PMID:22210003
- plag1: (Pharyngula:Prim-25, RNA in situ) PMID:16378757; (Hatching:Long-pec, RNA in situ) PMID:16378757
- sb:eu747: (Pharyngula:Prim-15, RNA in situ); (Pharyngula:Prim-25, RNA in situ); 2 more
- adka: (Pharyngula:Prim-15, RNA in situ); (Pharyngula:Prim-25, RNA in situ)
- cryba1a: (Adult, mass spec) PMID:19936306; (Juvenile:Days 30-44, mass spec) PMID:19936306; 1 more
- crygm2d8: (Larval:Days 21-29, mass spec) PMID:19936306; (Juvenile:Days 45-89, mass spec) PMID:19936306; 1 more
- tcea2: (Hatching:Long-pec, RNA in situ); (Pharyngula:Prim-15, RNA in situ); 2 more
- prdx6: (Hatching:Long-pec, RNA in situ); (Pharyngula:High-pec, RNA in situ)
- col4a3: (Hatching:Long-pec, RNA in situ) PMID:31034836
- asl: (Pharyngula:High-pec, RNA in situ); (Pharyngula:Prim-15, RNA in situ); 2 more
- vgll4b (vestigial-like family member 4b): (Hatching:Long-pec, RNA in situ) PMID:29454044; (Pharyngula:Prim-25, RNA in situ) PMID:29454044
- atp1a1a.4: (Pharyngula:High-pec, RNA in situ); (Hatching:Long-pec, RNA in situ); 2 more
- etv5a (ETS variant transcription factor 5a): (Pharyngula:Prim-25, RNA in situ); (Pharyngula:Prim-15, RNA in situ)
- hsd3b7: (Pharyngula:Prim-25, RNA in situ); (Pharyngula:Prim-15, RNA in situ)
- pdlim3b: (Hatching:Long-pec, RNA in situ) PMID:17045553
- ccdc85b: (Pharyngula:High-pec, RNA in situ); (Pharyngula:Prim-15, RNA in situ); 2 more
- cxcl12a: (Adult, RT-PCR) PMID:34339841
- mipb: (Adult, mass spec) PMID:19936306; (Larval:Protruding-mouth, western) PMID:20671274; 10 more
- crygmxl1: (Adult, mass spec) PMID:19936306; (Juvenile:Days 45-89, mass spec) PMID:19936306; 1 more
- wu:fb18c05: (Hatching:Long-pec, RNA in situ); (Pharyngula:Prim-25, RNA in situ); 2 more
- tcf25: (Pharyngula:Prim-15, RNA in situ); (Pharyngula:Prim-25, RNA in situ)
- fam107b: (Pharyngula:Prim-25, RNA in situ); (Pharyngula:Prim-15, RNA in situ)
- crygmxl2: (Juvenile:Days 45-89, mass spec) PMID:19936306; (Larval:Days 21-29, mass spec) PMID:19936306; 2 more
- glula: (Pharyngula:Prim-25, RNA in situ); (Pharyngula:Prim-15, RNA in situ)
- atp1b1a: (Hatching:Long-pec, RNA in situ) PMID:27240166; (Pharyngula:Prim-15, RNA in situ); 1 more
- fgfr2: (Larval:Protruding-mouth, RNA in situ) PMID:23850987; (Pharyngula:Prim-25, RNA in situ) PMID:23850987; 2 more
- myo10l1: (Pharyngula:Prim-15, RNA in situ) PMID:18078791
- plxna1a (plexin A1a): (Pharyngula:Prim-25, RNA in situ) PMID:29107805
- b3glctb: (Hatching:Long-pec, RT-PCR) PMID:28926587; (Hatching:Long-pec, RNA in situ) PMID:28926587
- ivns1abpa: (Pharyngula:Prim-15, RNA in situ); (Hatching:Long-pec, RNA in situ); 2 more
- pabpc1b: (Pharyngula:Prim-25, RNA in situ); (Pharyngula:Prim-15, RNA in situ)
- kdm5bb: (Pharyngula:Prim-15, RNA in situ); (Pharyngula:Prim-25, RNA in situ)
- vcp (valosin containing protein): (Adult, mass spec) PMID:19936306; (Larval:Days 21-29, mass spec) PMID:19936306; 2 more
- nrl: (Hatching:Long-pec, RNA in situ) PMID:15759153; (Pharyngula:Prim-15, RNA in situ) PMID:15759153
- hspa5: (Hatching:Long-pec, RNA in situ) PMID:36576422
- kremen1: (Pharyngula:Prim-15, RNA in situ) PMID:25038040
- crygn1: (Larval:Days 21-29, mass spec) PMID:19936306; (Adult, mass spec) PMID:18449354; 3 more
- col6a4a: (Hatching:Long-pec, RNA in situ) PMID:26362255
- efnb2a: (Pharyngula:Prim-15, RNA in situ) PMID:19004855; (Pharyngula:Prim-15, RNA in situ) PMID:15716407
- smap1: (Larval:Protruding-mouth, RNA in situ); (Pharyngula:Prim-25, RNA in situ); 1 more
- xirp1: (Hatching:Long-pec, RNA in situ); (Pharyngula:High-pec, RNA in situ); 2 more
- pcdh10a: (Pharyngula:Prim-25, RNA in situ); (Pharyngula:Prim-15, RNA in situ)
- ace: (Hatching:Long-pec, RNA in situ); (Pharyngula:Prim-25, RNA in situ)
- keap1a (kelch like ECH associated protein 1a): (Pharyngula:Prim-25, RNA in situ) PMID:18057000
- adamts13: (Larval:Day 5, RNA in situ) PMID:41051174; (Larval:Day 4, RNA in situ) PMID:41051174; 1 more
- coro1ca: (Pharyngula:High-pec, RNA in situ); (Pharyngula:Prim-25, RNA in situ); 2 more
